# NEURODEVELOPMENTAL DISORDER WITH CEREBRAL ATROPHY AND VARIABLE FACIAL DYSMORPHISM

Organism: Rattus norvegicus
Source: Rat Genome Database disease ontology annotations
Evidence codes: ISO sequence orthology

This disease is an autosomal recessive disorder characterized by global developmental delay apparent from birth. Affected individuals have hypotonia with inability to walk and severely impaired intellectual development with absent language. Brain imaging shows cerebral atrophy, corpus callosum hypoplasia, and a simplified gyral pattern.

Genes annotated directly (1):
- Ttc5 (tetratricopeptide repeat domain 5): ISO from OMIM; ISO from ClinVar PMID:25741868

Identifier: DOID:9001167
Synonyms: NEDCAFD
Parent terms: is a Neurodevelopmental Disorders; is a Atrophy; is a Craniofacial Abnormalities
